Organism: Homo sapiens
Source: ChEA3 tissue library, hematopoietic
Content: genes co-expressed with the factor in samples of this tissue

Co-expressed genes (300):
RP11-49G2.4, OR4C10P, RP11-165D20.1, BTF3L4P4, AP000867.14, MTND1P31, RP13-577H12.3, RP11-46D6.5, RP11-698E18.1, AP006288.1, MTCO3P44, NAB1, RP11-402P6.5, AKAP3, MTND3P5, RP11-167N4.5, EPHA5, NEK4P2, RP11-638O6.1, MC3R, DUXAP11, RP11-722G7.1, RP3-406C18.2, ADGRF5P2, DIS3L2,
KRTAP5-10, RP1-249C1.1, RP11-318I4.2, RP11-640I15.2, ARL5AP3, CTBP2P4, RP11-536C10.12, FTLP19, TRIM41, LA16C-60G3.8, C2CD3, ARL2BPP5, CARNS1, FAR2P4, RP11-137F15.1, RP1-73A14.1, IGKV2-36, PLEKHH2, CFAP107, CEP112, CLXN, DLG2, CTD-2396E7.7, MKKS, ZNF687,
MED15P9, BMS1P17, RP3-364H10.1, OOSP2, NLRP2, NGB, MGRN1, RP11-357J22.1, KRTAP13-1, REXO1L8P, EXOC3L2, CBX7, NUDT6, AF013593.1, STK31, KIR2DL4, RAD51B, SEPTIN14P21, IFT38, SLC9A6, BTBD16, CYP4F62P, PGLYRP3, XKR5, FTLP3,
MRPS36P3, TRMT112P7, GNPATP, RBPMS2P1, KIF7, ADGRF5P1, NANOGP6, TRIM60P9Y, SLC25A40, RPSAP71, SPATA7, RP11-277P12.6, RP5-1000K24.2, SNAP29, KIF1C, RP11-119H12.3, RP11-583F24.4, AC104389.31, CADPS, CFC1B, EIF2AK2, RP11-651J20.1, ENGASE, RP11-687F6.4, CTC-661I16.2,
AC145141.1, EXD1, MCM8, SLC25A5P4, TMEM132C, ZNF100, RNF121, RP4-733B9.1, RP11-1348G14.1, NF1, RP11-183C12.1, AP3S2, RETN, ALG1L5P, NKPD1, RP11-648M2.1, TICRR, SIRPG, LINC02898, RP11-659P15.2, SEPTIN14P2, ARAP2, DNAH17, SPIRE2, ASRGL1,
EXTL2, ACTMAP, ADAMTSL3, TXNDC2, RP11-10K17.3, ZC3HC1, WNT1, AC010904.1, NAV3, SIGLECL1, TOGARAM1, NF1P7, SLC12A3, CYP2C9, TRABD, ATP10B, MTF1, ADCY7, PIF1, OR51AB1P, RP11-787P24.4, CKAP2P1, BCAS1, SLC36A3, MAGEC3,
ZNF318, SUMO3, ARHGAP30, SEPSECS, IGKV2-38, GPR83, USF2, NFKBID, MYCBPAP, ACTR3C, CRHR2, TTBK1, FMNL1, CLDN12, RP11-506B6.7, CHST12, MGAT5B, RP11-763B22.3, LRRC4, RP11-291L22.9, RP13-36G14.3, B3GAT3, PMCHL2, KRT27, PANK1,
INSL6, NALCN, RILPL2, ARHGEF1, RNF44, GAK, CXXC1P1, AP000568.2, SLC43A2, DDX18P6, ITGAX, MYO15B, LENG8, GPR153, FOSL2, RP1-91J24.1, KLRC4-KLRK1, GPN3P1, ITPK1, NXF1, KLRC2, VSIG1, ADAMTS16, CTC-273B12.7, RNF220,
DDHD1, RP11-566F5.2, AC025335.1, ARHGAP4, RP11-272G22.2, AKNA, OR2AH1P, CH507-9B2.4, NPLOC4, SYTL1, RP11-738O11.9, DDHD2, MRPL3P1, LRCH4, IL1RAP, ZC3H12D, PRAMEF18, MAPK8IP3, PLIN5, ARL5C, RASGRP2, FAAP20, GLT8D2, CFHR2, VGLL3,
IFNAR2, FBRS, MAP3K11, RNF166, ABCG5, FLT3LG, RP11-488L18.4, ARHGAP45, CCDC83, IER2, FAHD2CP, RASAL3, CTSW, PCBP3, PLEKHM1P1, CSRNP1, HMGB3P24, PTGER2, GCNT3, SYNE3, CCDC88B, EHD1, ADGRE1, CPN1, SUN2,
KRTAP5-11, MAPKAPK2, ADGRE5, RP11-206L10.2, AL353662.1, ATG16L2, JUND, RP3-340B19.5, CTD-2302E22.5, ORMDL2, TAB2, DNAJA2, SACM1L, MRPL50P2, JUNB, MLLT6, GGTLC1, CSNK1D, CYP4F2, CEACAMP7, PRLH, LTB4R2, CLASRP, CICP2, TIMM9P3,
ZFHX4, SUGP2, OR6M2P, PPP1R12C, AC003958.1, KRT41P, RP11-63K6.5, SEMA6B, WI2-88277B6.1, OR1L6, RP11-454K7.2, GRK2, RP11-385M4.2, HAUS6P3, POU5F1P2, PKD1P1, RCBTB2P1, PPP1R14BP5, SNX21, BCAR1P1, BCAR1P2, POTEM, ZDHHC24, DRC8, PNPLA2

Transcription factor: ZNF276 (zinc finger protein 276)
